Transcription factor: SALL1 (spalt like transcription factor 1)
Species: Homo sapiens
Database: ChEA3 tissue library, upper GI
Content: genes co-expressed with the factor in samples of this tissue

Co-expressed genes (300):
RP11-326E7.1, NMNAT1P1, RPS3AP30, EID2B, RP11-93K22.1, SKP1P1, USP8P1, FABP5P10, H3C9P, HSD17B2, OTOG, FABP5P1, SEMA4D, RPL23AP83, GPSM3, EPDR1, RPL23AP46, EDNRB, CCL2, JPH1, PLPPR4, RP11-266I3.1, RP11-151H2.3, CMTM5, STC1,
ENO4, LIMCH1, SDAD1P1, FREM1, OPCML, AC138517.4, RP1-309K20.6, CLEC14A, MTUS2, SLC9A9, TAFA1, PGRMC2, HSPA8P1, CCDC102B, LSM8, VRTN, INSC, TP53, RP11-397P13.7, SLC12A8, RPL7AP66, SULT1C5P, HOXA2, PWWP3B, LIN28B,
PELI1, ZSCAN10, RPL7P59, MXRA8, STAC2, PGM1, ACTR10, MTHFS, COL4A5, TUBA8, IKZF5, RBM22, NKX3-2, C2CD4A, CTD-2086L14.1, FLRT1, NPM1P33, VWC2, UIMC1, SMAD5, IL15, ZNF385D, GNAI1, RP11-1396O13.1, RP11-115N12.1,
RP11-359H18.2, MTMR2, SYP, RP11-713C19.2, NIT2, MDK, COMMD6, SMIM31, RP11-640N20.6, RPL5P31, ZNF878, STRA6, HTR7P1, CTC-308K20.4, AC008264.4, RP11-795F19.5, KDM2B, H2AJ, SC22CB-1E7.1, GAPDHP74, EMP3, RP11-51L5.5, DIRAS3, SPHAR, RPL7P37,
DAND5, PEG10, TNRC6C, RP11-466F5.6, RBM7, EPHA3, FZR1, ZNF804A, LYARP1, DNAJC17, ATF1, COL21A1, TBC1D3I, LEPROTL1, ADGRL3, ZNF766, RSPO1, NME4, PRMT8, ZBED3, HEPH, RPL29P33, TM2D2, FAM227A, SYCP1,
POSTN, POGLUT3, RP4-756H11.5, ZNF684, CTD-2207L17.1, RBM10, KLHL18, PES1P2, CPSF7, LYPD4, C1QTNF7, RPS27, TMEM218, RP1-228P16.1, AC013470.8, SFRP2, VCAM1, ARMC10P1, GPSM1, TAF7, ACAA1, RPS20, ZC3H7A, RPL21P4, ATOSA,
PMFBP1, C1orf216, UNC13C, CGB2, RP1-181J22.1, SPRN, TMEM216, RPS3AP49, ZNF385C, ASGR1, TCF7L1, RPF1, OR10A5, UFM1, CYCSP52, WDR35, UPF3AP2, CASK, TSLIG1, RPL30P5, RP11-307N16.6, HRH2, CTB-47B11.1, PRF1, PDGFRA,
RECK, MCF2, FBXL12, PDE1A, TPM3P9, HOXA3, ARHGEF6, SLC7A3, CORIN, E2F3, VPS26BP1, TRIM68, WASHC1, CTD-2192J16.17, PJA1, RPL23AP48, CSGALNACT2, RP11-347J14.4, RPL39P28, RP11-210N13.1, TAF7L, UTP15, RPL37A, TMA16, HTR7,
AC073072.7, GSTT1, BACC1, RPS3AP5, SNRPG, CNTN3, RBM8A, HILPDA, MKRN2, HMGB1P9, CTD-2302E22.1, FRMPD3, AC159540.14, FZD7, EDIL3, GHR, RPS15A, NACAP8, ENPP2, SP5, VWA7, RP1-292B18.1, TIMM9P2, NFYB, RP11-3B12.4,
RP11-64K12.1, AC016708.2, PLEKHH2, PON3, PCDH18, EMSY, CTB-60B18.22, MRPL51, RP11-745O10.4, MCC, ZDHHC11, SPATA1, OLFML1, C21orf91, RPL23AP29, PDCD6IPP2, RP11-114H7.1, LARP4P, CCDC68, AC002429.5, IFI35, CIBAR1, XRCC1, AC098828.3, CYGB,
HEMK2, NOL7, ZNF432, RPL6, RSPH14, IGDCC4, UFL1, CD6, MYO18B, SGCE, EEIG2, HSD11B1L, ADAMTS5, AC084219.2, CLIC1P1, FAR2P2, S100G, ARHGAP10, PRR27, RSL24D1, CRTAM, ALDH2, NUPR2, RBM27, CMC1,
TREML2, ABCC2, TVP23CP1, SAP18, ASIC1, RP11-234A1.1, COL15A1, RMDN1, EEF1B2P6, RPL23AP65, METTL6, PPIAP28, MAPRE3, KLHL3, CLK4, PNMA8A, AGTR2, AP004290.1, PLEKHA5, DGUOK, CTD-2528L19.4, CLIP2, RP11-100N21.1, BCL2L15, MSL2
